# MERRF Syndrome

Organism: Xenopus tropicalis
Source: Alliance of Genome Resources disease annotations
Evidence codes: IEA electronic annotation

A mitochondrial encephalomyopathy characterized clinically by a mixed seizure disorder, myoclonus, progressive ataxia, spasticity, and a mild myopathy. Dysarthria, optic atrophy, growth retardation, deafness, and dementia may also occur. This condition tends to present in childhood and to be transmitted via maternal lineage. Muscle biopsies reveal ragged-red fibers and respiratory chain enzymatic defects. (From Adams et al., Principles of Neurology, 6th ed, p986)

Associated genes (1):
- trmu (tRNA mitochondrial 2-thiouridylase): implicated via orthology, IEA based on SLM3 (Sce)

Identifier: DOID:310
Synonyms: Fukuhara Disease; Fukuhara Syndrome; Merff Syndrome; MERRF; Myoclonic Epilepsy and Ragged Red Fibers; Myoclonic Epilepsy Associated with Ragged Red Fibers
Parent terms: is a syndrome; is a mitochondrial encephalomyopathy; is a progressive myoclonus epilepsy; is a Metabolic Brain Diseases, Inborn
